Relations of Homo sapiens KRT81 in curated interaction databases, through Pathway Commons

KRT81 interacts with ATN1 (IntAct) [PMID 32814053]; CCDC85B (BioGRID) [PMID 33961781]; CRYAA (IntAct) [PMID 32814053]; CYSRT1 (IntAct/BioGRID) [PMID 32296183]; DMRTB1 (BioGRID) [PMID 34133714]; EXOC4 (BioGRID) [PMID 33961781]; FAM83D (BioGRID) [PMID 33961781]; FN1 (BioGRID) [PMID 19738201]; GRB2 (BioGRID) [PMID 19380743]; HOXA1 (IntAct/BioGRID) [PMID 32296183]; IFFO1 (BioGRID) [PMID 33961781]; ISG15 (BioGRID) [PMID 33024031]; ITPRID2 (BioGRID) [PMID 33961781]; KLK6 (IntAct) [PMID 32814053]; KRT14 (IntAct/BioGRID) [PMID 32296183]; KRT15 (IntAct/BioGRID/HPRD) [PMID 16189514, 32296183]; KRT16 (IntAct/BioGRID) [PMID 32296183]; KRT18 (IntAct/BioGRID) [PMID 32296183]; KRT19 (IntAct/BioGRID) [PMID 32296183]; KRT26 (IntAct/BioGRID) [PMID 32296183]; KRT27 (IntAct/BioGRID) [PMID 32296183]; KRT28 (IntAct/BioGRID) [PMID 32296183]; KRT31 (IntAct/BioGRID) [PMID 25416956, 32296183, 34133714]; KRT34 (IntAct/BioGRID) [PMID 32296183]; KRT35 (IntAct/BioGRID) [PMID 32296183].
KRT81 interacts with KRT37 (IntAct/BioGRID) [PMID 32296183]; KRT38 (IntAct/BioGRID) [PMID 25416956, 29892012, 32296183]; KRT39 (IntAct/BioGRID) [PMID 32296183]; KRT40 (IntAct/BioGRID) [PMID 25416956, 32296183]; KXD1 (IntAct/BioGRID/HPRD) [PMID 16189514]; LCA5L (IntAct/BioGRID) [PMID 32296183]; MAGI1 (IntAct) [PMID 28514442]; MEOX2 (BioGRID) [PMID 32296183]; MYO10 (BioGRID) [PMID 36861887]; NDN (BioGRID) [PMID 32529326]; NOS2 (BioGRID) [PMID 23438482]; OFD1 (BioGRID) [PMID 33961781]; OIP5 (IntAct/BioGRID) [PMID 32296183]; OMA1 (BioGRID) [PMID 33961781]; OTX1 (IntAct/BioGRID) [PMID 21516116, 25416956, 32296183]; PCBP3 (BioGRID) [PMID 34133714]; PCM1 (BioGRID) [PMID 33961781]; PITRM1 (BioGRID) [PMID 33961781]; PLEKHG6 (IntAct/BioGRID) [PMID 32203420]; PLS1 (BioGRID) [PMID 33961781]; PPP2R2B (IntAct) [PMID 19156129]; PRAME (BioGRID) [PMID 33961781]; RET (BioGRID) [PMID 33961781]; SKIL (BIND/IntAct/BioGRID/HPRD) [PMID 15231748]; USP15 (IntAct/BioGRID) [PMID 19615732].
KRT81 interacts with VCP (BioGRID) [PMID 35562734].